# small molecule transport: decreased (borate)

Organism: Saccharomyces cerevisiae S288C
Source: Saccharomyces Genome Database phenotype annotations

Genes whose perturbation gives this phenotype (1):
- BOR1 (Bor1p): reduction of function, classical genetics, decreased but significant borate efflux relative to controls PMID:36837738

Parent terms: is a small molecule transport: decreased
